Disease: Unstable gamma globin chain variant disease
Species: Homo sapiens
Database: Orphanet rare diseases and associated genes
Identifier: ORPHA:707792
Parent terms: is a Genetic hemoglobinopathy; is a Hemoglobinopathy

Associated genes (1):
- HBG2 (hemoglobin subunit gamma 2): disease-causing germline mutation(s), PMID:24483321 PMID:31985299
